COPI-coated vesicle
Danio rerio, Gene Ontology annotations

A vesicle with a coat formed of the COPI coat complex proteins. COPI-coated vesicles are found associated with Golgi membranes at steady state, are involved in Golgi to endoplasmic reticulum (retrograde) vesicle transport, and possibly also in intra-Golgi transport.

Identifier: GO:0030137
Parent terms: is a Golgi-associated vesicle; is a coated vesicle
Child terms with annotated genes: COPI-coated vesicle membrane (5)
Aspect: cellular component
Evidence codes: IEA electronic annotation

Genes annotated directly (2):
- copg2 (coat protein complex I subunit gamma 2): located in, IEA
- vma22 (vacuolar ATPase assembly factor VMA22): located in, IEA

Further genes annotated to more specific terms (4):
- kdelr3 (KDEL endoplasmic reticulum protein retention receptor 3)
- tmed7 (transmembrane p24 trafficking protein 7)
- copb1 (coat protein complex I subunit beta 1)
- kdelr2a (KDEL endoplasmic reticulum protein retention receptor 2a)
